# embryonic heart ostial cardioblast

Organism: Drosophila melanogaster
Source: Alliance of Genome Resources curated wild-type expression

Embryonic cardioblast that will become a larval ostial cell (Molina and Cripps, 2001).They can be recognized by their expression of seven up, and in the assembled dorsal vessel of the late embryo, there are two in each of hemisegments A5-A7 (Molina and Cripps, 2001; Zaffran et al., 2006; Chen et al., 2016). They begin to differentiate into ostial cells at the end of embryogenesis (Lehmacher et al., 2012).

Genes expressed here (4):
- Wnt4 (Wnt oncogene analog 4): (embryonic stage 15, RNA in situ) PMID:26994311; (embryonic stage 14, RNA in situ) PMID:26994311; 2 more
- twi (twist): (embryonic stage 17, in situ reporter) PMID:19107195
- wg (wingless): (embryonic stage 16, immunohistochemistry) PMID:16284119
- svp (seven up): (third instar larval stage, in situ reporter) PMID:11677052; (embryonic stage 17, in situ reporter) PMID:12223408; 1 more

Identifier: FBbt:00007324
Parent terms: is a embryonic heart cardioblast; is a embryonic ostial cardioblast
